Gene set: Cardiomyopathies
Species: Homo sapiens
Database: Enrichr library DisGeNET
Set type: genes associated with a disease
Resource: https://www.disgenet.org

Genes (478):
CEP85L, THPO, HSPE1, EPG5, SLN, THEMIS, TCAP, ABCC9, RYR2, SHROOM3, HSPD1, NGF, VCL, IL1RN, LTBP4, D2HGDH, GTPBP3, ARSB, NAMPT, EMC7, FXN, MIR21, SLC25A3, AGTR1, AVPR2,
SLCO1B1, GLB1, SLC3A2, XIRP1, GJA1, LIAS, ACTC1, TXNRD1, MYOF, SCO1, CBR3, RERE, IRX4, APOB, VAC14, PRL, DYSF, LONP1, AVP, MIR29C, IGF1R, RGS2, GYG1, IL6, CREM,
PRKAA1, AGK, SYNE2, RGS6, TRIM63, MAP2K6, SYNE1, RMRP, MT-ATP6, SCARB2, IFNG, DUSP4, FKTN, ANO5, TAFAZZIN, PRKAB1, MUC2, MEF2C, LPL, ACE2, PIK3CB, GBE1, LRRC39, HGF, PTPRC,
COA5, TTN, COL3A1, MGAM, EHMT1, HTT, ALG1, PPARD, TRAF3, GRK5, MTO1, COX15, LMNA, HIF1A, ELOVL4, FOSL2, IDUA, PHYH, SCO2, MIF, CTSD, PIK3CG, CASR, CAV3, IL15,
SOD2, HSD17B6, TBX20, ZBTB17, POMC, PSEN1, NR3C2, FIG4, NOS1, CD274, ADM, AARS2, CYP2C9, UTRN, PDK2, PPARA, FASLG, CYP2D6, SLC40A1, UNC45B, APOO, MYH7B, UTS2R, SI, PRPF6,
PRKAA2, DES, PIM1, CPT2, IL18, NFE2L2, ITGAX, CACNG8, MAP3K5, DPP4, ARVD3, ATP2A2, ACTN2, SIX1, CDK9, PDCD1, PEX7, ADCY5, MYL12B, NDUFS6, TIMP2, KCNH2, ALDH2, ERBB2, RHOJ,
CS, HAS3, CCN1, MYL9, BIN1, MYH14, ROCK1, PGK1, AQP2, SGCA, MMP1, MYBPC3, SIRT1-AS, SENP2, TSSK1B, LAMP2, EDNRB, CFAP410, DAG1, TNNI3K, EYA4, IL1B, HMGB1, EEF1A2, NSD1,
MIR448, PPARGC1A, GPC4, MAPK14, GPC3, JUP, HJV, EIF3K, GAA, TWNK, TRMU, SCN5A, CD34, CELF4, JPH2, TMEM43, S100A1, CMA1, TNNT2, LRRC7, WFS1, TCL1A, PLN, MIR221, MTFMT,
MT-CO2, AKT1, RBCK1, MMUT, CCNT1, GADD45B, PRH2, MYPN, MYH6, PIK3CD, LIMS2, ACAD9, MARCKSL1, ANPEP, RMND1, MIPEP, AGRP, CAT, DPM3, PPP3CA, PTPN11, CD163, HAND2, SDHD, POLG,
KLK1, TTR, ABCC5, RCBTB1, ISM2, ACADS, NEU1, TYK2, LRP1, MYL12A, ACTA2, PTHLH, HFE, TIMP1, AVPR1A, PRKCE, ADORA2A, FSD1L, PDE2A, ITGA7, FKBP1B, FHL1, AK6, PKP2, ABCB6,
PDK4, DSG2, BDKRB2, EMD, CCL2, PYGL, NCAM1, VEGFA, EDNRA, TSHR, NEXN, NAGA, SUMO3, SGCB, IL1A, MMP14, BIRC5, EGFR, IL10, KCNJ2, TPM1, MIR499A, COL4A1, MASP2, COA6,
FKRP, PPARGC1B, IGF2, YWHAH, MST1, ADRB1, LGALS3, MAPK1, RBM20, CACYBP, NKX2-5, SLC25A5, KCNH1, HPS1, RAD51, SLC22A5, H19, BAG3, CDKN1C, CSF3, PMM2, KISS1, SGCD, FAS, BEST1,
PCCB, MLIP, NPPB, DSC2, MT-CO1, POLR2A, H19-ICR, HSPA8, RAB3GAP2, GNAS, FSD1, MYOT, PCBP1, ABL2, CSRP3, MIR146A, MT-ND1, SENP1, NDUFS7, CDH2, SARDH, KCNN3, TAX1BP3, VPS51, HADHA,
MHRT, SDHB, MYL2, TRPM2, NOS2, TLR2, PARP1, MLYCD, GYS1, DCN, CSNK2A2, PRKCA, PDE5A, NAT2, APRT, TLR3, ELN, GRK2, MFN2, TRPV2, MAPK3, TP53, GSN, AGT, PIK3CA,
MAPK11, ANGPT2, SCN1B, ADRB2, FANCF, SMARCA4, TPCN2, ICAM1, SUMO2, CYP2E1, HAND1, SCD, IDH2, HDAC2, CHL1, IL7, KCNQ1OT1, SLC25A4, CBR1, DCAF8, ACADVL, ISG20, NPPA, TNNI3, EDN1,
ATF3, HSPB1, SDS, USP9X, MYH2, PPP1R1A, SLC25A20, ACE, AHCY, FAAH, FLNC, NEB, RBFOX1, ADCYAP1, ACSL1, SENP5, PTGS2, MEF2A, TFAP2A, AIP, SGCG, UTS2, NNT, CCNA2, DNAJC19,
HMOX1, MT-TK, KCNQ1, STAT3, AGL, TSFM, OLR1, GOLGA6A, IL2RA, TNF, LDB3, TNNC1, APCS, GNB3, ITGB1, IGF1, STIM1, UBE4B, PRH1, SRI, EPO, NOS3, SRF, SIRT1, EGLN3,
MYLK2, AKR1B1, CRYAB, ILK, ARTN, SIRT3, DSP, CASQ2, IL4, GATA4, ALPK3, CFL2, VCP, COX6B1, SH2D1A, CYP2C19, RPL32, HAMP, IL12B, GABPA, ATRN, KDR, PRDM16, PPP1R13L, NDUFV2,
TFR2, G6PD, MRE11, PPARG, DMD, PSEN2, LDHA, RND3, REN, PPP1R2C, TOR1AIP1, VMA21, PRKAG2, PLEC, PKP1, EHD1, TMEM70, SSPN, DIO2, CD69, PCCA, NDUFS2, TXN, MYH7, CELF1,
XDH, ALAS2, POMT1
